# Aggressive Non-Hodgkin Lymphoma

Organism: Homo sapiens
Source: Harmonizome dataset DisGeNET Gene-Disease Associations
Set type: disease
Association: gene-disease associations curated from genetic association studies
Measurement: genetic association by data aggregation from genome-wide association and other genetic association studies

Genes (53):
- HK2 (hexokinase 2)
- P2RX6 (purinergic receptor P2X 6)
- P2RY2 (purinergic receptor P2Y2)
- EPM2A (EPM2A glucan phosphatase, laforin)
- ALK (ALK receptor tyrosine kinase)
- P2RX4 (purinergic receptor P2X 4)
- CASP8AP2 (caspase 8 associated protein 2)
- IL10 (interleukin 10)
- CTCF (CCCTC-binding factor)
- SMUG1 (single-strand-selective monofunctional uracil-DNA glycosylase 1)
- AURKA (aurora kinase A)
- HMGB1 (high mobility group box 1)
- LIG4 (DNA ligase 4)
- ESPL1 (extra spindle pole bodies like 1, separase)
- P2RX7 (purinergic receptor P2X 7)
- NR4A1 (nuclear receptor subfamily 4 group A member 1)
- RAD51AP1 (RAD51 associated protein 1)
- PARP9 (poly(ADP-ribose) polymerase family member 9)
- P2RX1 (purinergic receptor P2X 1)
- PPP1R9A (protein phosphatase 1 regulatory subunit 9A)
- PRDM1 (PR/SET domain 1)
- PDCD1 (programmed cell death 1)
- MYC (MYC proto-oncogene, bHLH transcription factor)
- P2RX5 (purinergic receptor P2X 5)
- CD44 (CD44 molecule (IN blood group))
- PDLIM7 (PDZ and LIM domain 7)
- MS4A1 (membrane spanning 4-domains A1)
- CEL (carboxyl ester lipase)
- SAMD14 (sterile alpha motif domain containing 14)
- RAPH1 (Ras association (RalGDS/AF-6) and pleckstrin homology domains 1)
- RHOJ (ras homolog family member J)
- NPM1 (nucleophosmin 1)
- P2RX3 (purinergic receptor P2X 3)
- TP53 (tumor protein p53)
- CDKN2A (cyclin dependent kinase inhibitor 2A)
- CD274 (CD274 molecule)
- P2RX2 (purinergic receptor P2X 2)
- CD19 (CD19 molecule)
- NOS2 (nitric oxide synthase 2)
- ATM (ATM serine/threonine kinase)
- FH (fumarate hydratase)
- KRT20 (keratin 20)
- P2RY1 (purinergic receptor P2Y1)
- CLEC4D (C-type lectin domain family 4 member D)
- BCL6 (BCL6 transcription repressor)
- NOS1 (nitric oxide synthase 1)
- ACSBG1 (acyl-CoA synthetase bubblegum family member 1)
- SLC27A5 (solute carrier family 27 member 5)
- BCL2 (BCL2 apoptosis regulator)
- TNFRSF8 (TNF receptor superfamily member 8)
- BTK (Bruton tyrosine kinase)
- CYLD (CYLD lysine 63 deubiquitinase)
- DDIT3 (DNA damage inducible transcript 3)

Link: https://www.disgenet.org/browser/0/1/0/C1332225
